(R)-UH 301
Homo sapiens, Probes & Drugs

Targets (4):
- HTR1A (5-hydroxytryptamine receptor 1A): partial agonist; biochemical pActivity 8.6
- LMNA (lamin A/C): biochemical pActivity 5.55
- PMP22 (peripheral myelin protein 22): biochemical pActivity 4.92
- KMT2A (lysine methyltransferase 2A): biochemical pActivity 4.8
